angiotensin-mediated drinking behavior (GO:0003051)
Homo sapiens, miEAA, GO Annotations indirect mature

microRNAs (1):
- hsa-miR-26b-5p
